Gene list: interruption
Species: Homo sapiens
Database: Harmonizome dataset GeneRIF Biological Term Annotations
Set type: biological term
Association: gene-biological term associations from literature-supported statements describing functions of genes
Measurement: association by literature curation

Genes (41):
ATR, MAPK14, ZFHX3, F5, BRCA2, CSNK2B, SFTPA1, SEPTIN9, FLT1, NFKB1, SERPINE1, NDRG1, PARP1, NCOA3, CSNK2A1, PALM2AKAP2, CCR5, MIR155, NOTCH3, MTHFR, APP, GPER1, IFNA2, LHX4, HESX1,
IL10, BRCA1, TGIF1, STAT3, CXCR5, KDR, GHRL, NT5E, AURKB, FMR1, MYLK, SHH, HIF1A, CXCL13, SOX3, PROKR2
